MiRTarBase microRNA Targets
Organism: Homo sapiens
Source: Harmonizome
Target genes of microRNAs from published experiments

KATNAL1 (hsa-miR-548h-5p)
TRAF4 (hsa-miR-4284)
CEBPA, RPL35A, TP73, ZC3H7B (hsa-miR-193a-5p)
BCL6, PRDM1, KMT5A, XBP1 (hsa-miR-127-3p)
AKT1, E2F1, MYBL2, TGIF2 (hsa-miR-149-3p)
BUB3, CCR2, CELSR2, PLCG1, RAB11FIP1 (hsa-miR-744-3p)
ACVR1C (hsa-miR-412-3p)
MCL1 (hsa-miR-512-5p)
CNOT3, PSMB6, RCC1L (hsa-miR-185-3p)
NFYB, NTRK3 (hsa-miR-485-3p)
DICER1 (hsa-miR-154-5p)
MT-CO1, WNK1 (hsa-miR-550a-5p)
TP53 (hsa-miR-485-5p)
PLXNA1 (hsa-miR-146a-3p)
MMP25 (hsa-miR-181c-3p)
ANO4, DDX17, KDM8, RPS7, SEC31A (hsa-miR-378c)
JAK2, MYC, NR3C2 (hsa-miR-135a-5p)
ATM, PRKDC, TMSB10 (hsa-miR-101-5p)
PAK1 (mmu-miR-465a-5p)
HNRNPA0, MTA2 (hsa-miR-548a-3p)
XBP1 (hsa-miR-625-3p)
FOXO4, PDCD4, SOX6 (hsa-miR-499a-5p)
CLIC1 (hsa-miR-183-3p)
CAPZB, FAM110D, RPS23, RUNDC1, UBE2H (hsa-miR-1915-5p)
RBFOX2, SLC38A1 (hsa-miR-320d)
PNRC1, RAN, RPS2, RPS8, TMUB1 (hsa-miR-1250-5p)
MED25, KMT5B (hsa-miR-21-3p)
CPNE1, ETFBKMT, RUNX3, TRAPPC2B, ZFHX3 (hsa-miR-532-5p)
PAK1, PPM1A, SOD1, SOD2 (hsa-miR-377-3p)
BCL2 (hsa-miR-24-2-5p)
